# GDP-D-glucose phosphorylase activity

Organism: Sus scrofa
Source: Gene Ontology annotations
Aspect: molecular function
Evidence codes: IBA biological aspect of ancestor; IEA electronic annotation

Catalysis of the reaction: GDP-alpha-D-glucose + phosphate = alpha-D-glucose-1-phosphate + GDP.

Genes annotated directly (1):
- GDPGP1 (GDP-D-glucose phosphorylase 1): enables, IEA; IBA

Identifier: GO:0080048
Synonyms: GDP:glucose-1-phosphate guanyltransferase activity; glucose-1-phosphate guanylyltransferase (GDP) activity
Parent terms: is a guanylyltransferase activity
